Organism: Homo sapiens
Source: Probes & Drugs

Targets (6):
- CHRNA4 (cholinergic receptor nicotinic alpha 4 subunit): biochemical pActivity 7.48
- CHRNB2 (cholinergic receptor nicotinic beta 2 subunit): cellular pActivity 7.7
- CHRNA2 (cholinergic receptor nicotinic alpha 2 subunit): biochemical pActivity 7.52
- CHRNA3 (cholinergic receptor nicotinic alpha 3 subunit): biochemical pActivity 6.43
- CHRM2 (cholinergic receptor muscarinic 2): biochemical pActivity 5.44
- CHRNB4 (cholinergic receptor nicotinic beta 4 subunit): cellular pActivity 6.82

Compound: PD092022
